Organism: Candida parapsilosis CDC317
Source: Gene Ontology annotations
Aspect: molecular function
Evidence codes: IEA electronic annotation

Genes annotated directly (1):
- RIT1: enables, IEA

GO term: tRNA adenosine(64)-2'-O-ribosylphosphate transferase activity
Catalysis of the transfer of a phosphoribosyl group from 5'-phosphoribosyl-1'-pyrophosphate to position 64 of initiator tRNA.
Identifier: GO:0043399
Synonyms: initiator tRNA phosphoribosyl-transferase activity; tRNA A64-2'-O-ribosylphosphate transferase activity
Parent terms: is a pentosyltransferase activity; is a catalytic activity, acting on a tRNA
